Disease: sideroblastic anemia
Species: Danio rerio
Database: Alliance of Genome Resources disease annotations
Description: A microcytic anemia where the bone marrow produces ringed sideroblasts rather than healthy red blood cells (erythrocytes).
Identifier: DOID:8955
Synonyms: hypochromic anemia with iron loading; sideroblastic anemias
Parent terms: is a microcytic anemia; is a aplastic anemia; is a Refractory Anemia
Child terms with annotated genes: X-linked sideroblastic anemia with ataxia (1); sideroblastic anemia 1 (1); autosomal recessive pyridoxine-refractory sideroblastic anemia 2 (2); autosomal dominant sideroblastic anemia 4 (1); sideroblastic anemia 5 (1); myopathy, lactic acidosis, and sideroblastic anemia (2); sideroblastic anemia with B-cell immunodeficiency, periodic fevers, and developmental delay (1); autosomal recessive pyridoxine-refractory sideroblastic anemia 3 (1)
Evidence codes: IEA electronic annotation; TAS traceable author statement

Associated genes (9):
- slc25a38b (solute carrier family 25 member 38b): implicated via orthology, IEA based on HEM25 (Sce)
- trnt1 (tRNA nucleotidyl transferase, CCA-adding, 1): implicated via orthology, IEA based on CCA1 (Sce)
- calr3a (calreticulin 3a): implicated via orthology, IEA based on CALR (Hsa)
- slc25a38a (solute carrier family 25 member 38a): implicated via orthology, IEA based on HEM25 (Sce)
- alas2 (5'-aminolevulinate synthase 2): implicated, TAS (ty121) PMID:9806542 | implicated via orthology, IEA based on ALAS2 (Hsa)
- abcb7 (ATP binding cassette subfamily B member 7): marker via orthology, IEA based on ABCB7 (Hsa)
- lars2 (leucyl-tRNA synthetase 2, mitochondrial): implicated via orthology, IEA based on LARS2 (Hsa)
- calr (calreticulin): implicated via orthology, IEA based on CALR (Hsa)
- hscb (HscB mitochondrial iron-sulfur cluster cochaperone): implicated, TAS PMID:32634119

Further genes annotated to more specific terms (4):
glrx5 hspa9 pus1 yars2
